Organism: Mus musculus
Source: Gene Ontology annotations
Aspect: biological process
Evidence codes: IBA biological aspect of ancestor; IDA direct assay; IEA electronic annotation; IMP mutant phenotype; ISO sequence orthology

Genes annotated directly (8):
- Slc7a8 (solute carrier family 7 (cationic amino acid transporter, y+ system), member 8): involved in, IMP (part of choroid plexus epithelial cell) PMID:32046769
- Slc1a4 (solute carrier family 1 (glutamate/neutral amino acid transporter), member 4): involved in, IEA
- Slc36a3 (solute carrier family 36 (proton/amino acid symporter), member 3): involved in, IBA
- Slc36a4 (solute carrier family 36 (proton/amino acid symporter), member 4): involved in, IEA
- Slc36a2 (solute carrier family 36 (proton/amino acid symporter), member 2): involved in, IBA; ISO; IEA
- Slc6a7 (solute carrier family 6 (neurotransmitter transporter, L-proline), member 7): acts upstream of or within, IDA PMID:19029042
- Slc6a20a (solute carrier family 6 (neurotransmitter transporter), member 20A): acts upstream of or within, IDA PMID:19029042
- Slc36a1 (solute carrier family 36 (proton/amino acid symporter), member 1): involved in, IBA

Further genes annotated to more specific terms (2):
Slc6a20b, Slc38a2

GO term: proline transmembrane transport
The directed movement of proline, pyrrolidine-2-carboxylic acid, across a membrane by means of some agent such as a transporter or pore.
Identifier: GO:0035524
Synonyms: proline membrane transport
Parent terms: is a amino acid transmembrane transport; is a nitrogen compound transport; is a carboxylic acid transmembrane transport
Child terms with annotated genes: L-proline transmembrane transport (3); proline import across plasma membrane (3)
